Organism: Homo sapiens
Source: miEAA, miRTarBase mature

microRNAs (2):
hsa-miR-16-5p hsa-miR-10a-5p

microRNA set: AMPD1
